paraxial mesoderm development
Mus musculus, Gene Ontology annotations

The process whose specific outcome is the progression of the paraxial mesoderm over time, from its formation to the mature structure. The paraxial mesoderm is the mesoderm located bilaterally adjacent to the notochord and neural tube.

Identifier: GO:0048339
Parent terms: is a mesoderm development; is a mesenchyme development
Child terms with annotated genes: paraxial mesoderm morphogenesis (13)
Aspect: biological process
Evidence codes: IGI genetic interaction; IMP mutant phenotype

Genes annotated directly (13):
- Bmpr1a (bone morphogenetic protein receptor, type 1A): acts upstream of or within, IGI with Fgfr1 PMID:16943278; IMP PMID:16943278
- Dll3 (delta like canonical Notch ligand 3): acts upstream of or within, IMP (results in development of embryo mesoderm) PMID:15170697
- Epb41l5 (erythrocyte membrane protein band 4.1 like 5): acts upstream of or within, IMP (results in development of head paraxial mesenchyme) PMID:15755804; IMP (results in development of trunk paraxial mesenchyme) PMID:15755804
- Fgfr1 (fibroblast growth factor receptor 1): acts upstream of or within, IGI with Bmpr1a PMID:16943278
- Nckap1 (NCK-associated protein 1): acts upstream of or within, IMP (results in development of embryo mesoderm) PMID:16831833; IMP (results in development of trunk somite) PMID:16831833
- Nup133 (nucleoporin 133): acts upstream of or within, IMP (results in development of head paraxial mesenchyme) PMID:15755804; IMP (results in development of trunk paraxial mesenchyme) PMID:15755804
- Poglut1 (protein O-glucosyltransferase 1): acts upstream of or within, IMP (results in development of head paraxial mesenchyme) PMID:15755804; IMP (results in development of trunk paraxial mesenchyme) PMID:15755804; IMP (occurs in embryo) PMID:9636176
- Tcf15 (transcription factor 15): acts upstream of or within, IMP PMID:8955271
- Tead1 (TEA domain family member 1): acts upstream of or within, IGI with Yap1 (results in development of trunk paraxial mesenchyme) PMID:18332127; IGI with Tead2 (results in development of trunk paraxial mesenchyme) PMID:18332127
- Tead2 (TEA domain family member 2): acts upstream of or within, IGI with Tead1 (results in development of trunk paraxial mesenchyme) PMID:18332127; IGI with Yap1 (results in development of trunk paraxial mesenchyme) PMID:18332127
- Yap1 (yes-associated protein 1): acts upstream of or within, IGI with Tead1 (results in development of trunk paraxial mesenchyme) PMID:18332127; IGI with Tead2 (results in development of trunk paraxial mesenchyme) PMID:18332127
- Zic2 (zinc finger protein of the cerebellum 2): involved in, IGI with Zic3 PMID:17490632
- Zic3 (zinc finger protein of the cerebellum 3): involved in, IGI with Zic2 PMID:17490632

Further genes annotated to more specific terms (11):
Htt Foxc1 Smad2 Wnt11 Wnt5a Hnf1a Exoc4 Foxc2 Wnt3a Lef1 Smad3
